Organism: Sus scrofa
Source: Gene Ontology annotations
Aspect: biological process
Evidence codes: IBA biological aspect of ancestor; IEA electronic annotation

Genes annotated directly (1):
- NRARP (NOTCH regulated ankyrin repeat protein): involved in, IBA

Genes annotated directly: involved in, IEA (8):
COL4A1, DLL4, EDNRA, ENG, GDF2, SEMA3E, SFRP2, VEGFA

GO term: branching involved in blood vessel morphogenesis
The process of coordinated growth and sprouting of blood vessels giving rise to the organized vascular system.
Identifier: GO:0001569
Parent terms: is a branching morphogenesis of an epithelial tube; part of angiogenesis
